# CMP-N-acetylneuraminate transmembrane transporter activity

Organism: Xenopus tropicalis
Source: Gene Ontology annotations
Aspect: molecular function
Evidence codes: IBA biological aspect of ancestor

Enables the transfer of a CMP-N-acetylneuraminate from one side of a membrane to the other.

Genes annotated directly (1):
- slc35a1 (solute carrier family 35 (CMP-sialic acid transporter), member A1): enables, IBA

Identifier: GO:0005456
Parent terms: is a pyrimidine nucleotide-sugar transmembrane transporter activity
